Set: Human coronavirus OC43 nsp2 (gene: orf1ab)
Species: Homo sapiens
Database: Enrichr library Virus-Host PPI P-HIPSTer 2020
Set type: human proteins that interact, or are predicted to interact, with a virus or viral protein
Resource: http://phipster.org/

Genes (14):
ATM, BRCA1, ESR1, FN1, GRB2, SRC, STAT1, STAT3, YWHAB, YWHAE, YWHAG, YWHAH, YWHAQ, YWHAZ
